# beta-Cell Destruction in Diabetes Mellitus Type 1

Organism: Homo sapiens
Source: Enrichr library Elsevier Pathway Collection
Set type: genes taking part in a curated pathway
Resource: http://www.transgene.ru/disease-pathways/

Genes (55):
- CASP6 (caspase 6)
- ITGAL (integrin subunit alpha L)
- FASLG (Fas ligand)
- CASP3 (caspase 3)
- RIPK1 (receptor interacting serine/threonine kinase 1)
- GZMB (granzyme B)
- DFFB (DNA fragmentation factor subunit beta)
- HMGB2 (high mobility group box 2)
- CASP10 (caspase 10)
- IFNGR2 (interferon gamma receptor 2)
- HMGB1 (high mobility group box 1)
- FAS (Fas cell surface death receptor)
- APEX1 (apurinic/apyrimidinic endodeoxyribonuclease 1)
- TOP2B (DNA topoisomerase II beta)
- TRADD (TNFRSF1A associated via death domain)
- IRAK1 (interleukin 1 receptor associated kinase 1)
- IL1B (interleukin 1 beta)
- PARP1 (poly(ADP-ribose) polymerase 1)
- CD2 (CD2 molecule)
- CRADD (CARD and death domain containing adaptor protein)
- IRAK4 (interleukin 1 receptor associated kinase 4)
- CD8A (CD8 subunit alpha)
- PRF1 (perforin 1)
- ICAM1 (intercellular adhesion molecule 1)
- CYCS (cytochrome c, somatic)
- CASP8 (caspase 8)
- LTA (lymphotoxin alpha)
- TOP2A (DNA topoisomerase II alpha)
- SET (SET nuclear proto-oncogene)
- MAP3K7 (mitogen-activated protein kinase kinase kinase 7)
- IFNG (interferon gamma)
- IL1RN (interleukin 1 receptor antagonist)
- TRAF6 (TNF receptor associated factor 6)
- NFKBIA (NFKB inhibitor alpha)
- NME1 (NME/NM23 nucleoside diphosphate kinase 1)
- GZMA (granzyme A)
- FADD (Fas associated via death domain)
- JAK2 (Janus kinase 2)
- TP53 (tumor protein p53)
- CASP2 (caspase 2)
- CASP9 (caspase 9)
- IL1R1 (interleukin 1 receptor type 1)
- IRF1 (interferon regulatory factor 1)
- IFNGR1 (interferon gamma receptor 1)
- MYD88 (MYD88 innate immune signal transduction adaptor)
- CASP1 (caspase 1)
- STAT1 (signal transducer and activator of transcription 1)
- CD58 (CD58 molecule)
- NOS2 (nitric oxide synthase 2)
- DFFA (DNA fragmentation factor subunit alpha)
- BID (BH3 interacting domain death agonist)
- BAX (BCL2 associated X, apoptosis regulator)
- CASP7 (caspase 7)
- JAK1 (Janus kinase 1)
- TNFRSF1A (TNF receptor superfamily member 1A)
